# GPCR, rhodopsin-like, 7TM

Organism: Homo sapiens
Source: Harmonizome dataset InterPro Predicted Protein Domain Annotations
Set type: protein domain
Association: protein-protein domain associations by sequence similarity to domain signatures
Measurement: association by computational motif search

Genes (656):
LPAR4, OR4C16, OR5AN1, OR4X1, MRGPRX2, PTAFR, OR1A1, OR8I2, OR1D5, RXFP4, OR2L2, TACR2, OR10W1, OR5K4, GALR3, P2RY2, SSTR3, OR5M1, OR5AP2, LPAR3, GALR2, GALR1, OR56A5, OR11H4, OR51E2,
OR6C3, OR4P4, OR56A1, OR52N5, AVPR1B, OR13J1, MLNR, ADRA2A, OR4M2, NPBWR1, OR52M1, OR2A1, OR51Q1, OR13C3, F2R, OR9G4, OR2V1, OR11H12, OR10H2, OR5AC2, OR13C5, BDKRB1, GPR183, LGR4, KISS1R,
OR13D1, LPAR6, NTSR1, OR52B2, GRPR, MCHR2, OR8H2, OR8H1, OR4S2, OR5I1, GPR61, TSHR, GPR3, OR5K2, OR11H6, OR8D2, OR4K15, GPR135, OR5H1, OR5AS1, GPR84, OR5M8, GPR27, FFAR3, GPR19,
GPR34, CMKLR2, OR4C12, GNRHR, CCR9, GPR141, ADRA2C, OR2M2, LPAR5, HCRTR1, OR56B4, MRGPRG, CCR6, OR14C36, OR51E1, NMUR2, TAS2R9, OR5H15, OR2Z1, OR2G6, OR51A2, LGR5, GPR83, CCR1, OR10H4,
GPR20, NPSR1, OR5M9, OPN4, GPR87, OR4D2, OR8B12, GPR35, MRGPRE, PTGFR, OR5D16, GPR55, OR1J4, GPR152, CXCR5, OR1D2, ADRB2, OR2G3, ACKR3, OR6F1, OR10A6, OR1G1, CXCR1, HTR1E, TAAR5,
OR13C4, CXCR3, OR51V1, OR52L1, OR1E2, MTNR1A, OR10H3, VN1R2, OR10A4, HTR6, OR52E8, GPR101, OR2L13, OR2M5, GPR161, ADRA1A, GPR132, OR5B3, OR10A3, NTSR2, OR51I2, OR2C3, OR10Q1, OR7C2, OR2T1,
OR13F1, OR51S1, OR4F17, P2RY10, OR6S1, OR5K3, PRLHR, OR4F5, GPR146, PTGER3, PTGDR, OR5J2, OR10K1, OR2C1, S1PR5, OR12D2, NPY2R, OR6P1, BDKRB2, OR6C76, OR6X1, OR4F6, GPR50, OR8J3, HCRTR2,
OR52W1, ACKR2, UTS2R, LOC101060233, OR5B21, OR10Z1, OR8J1, PTGIR, OR5T3, CHRM5, FFAR1, TAAR1, OR2M3, OR8U3, OR10R2, MRGPRX4, OR10AG1, TACR1, OR3A1, P2RY14, C5AR2, OR4N5, NPFFR2, OR2H1, MAS1,
OR2A25, OR1N2, GPR52, OR2M4, OR7G1, LOC100996758, CHRM2, OR51I1, OR6B3, OR5M3, OR11H2, LPAR2, GPR149, OR2T29, OR13A1, TAAR2, OR6A2, OR4F21, OR4C3, OR10S1, SSTR4, OR1B1, CXCR2, HTR1F, OR9Q2,
OR13G1, F2RL1, OPN3, CCR8, C5AR1, OR4A47, OR2AP1, OR2K2, OR1J1, HTR2A, PROKR2, OR2A5, HCAR3, OR4X2, OR8G1, CCR3, MC5R, OR14A16, OR51A7, OR1F1, MRGPRX1, OR2B6, DRD3, OR52I1, OR1S2,
P2RY11, OR4L1, OR5P2, OR2L5, OR51D1, NPY1R, ACKR5, RXFP3, OR6C2, OR4A16, OR6N1, ADRA2B, PTGDR2, DRD5, DRD1, OR8H3, OR52J3, OR10H1, PROKR1, OR8K5, OR9A4, TAS2R8, AGTR1, OR6C1, OR4D5,
OR4F4, OR5D13, OR2T3, NMUR1, OR2T33, TAS2R7, XCR1, OR8U9, OR4K13, OR1L4, OR5D18, OR11H1, P2RY6, TBXA2R, P2RY8, HTR2C, MRGPRX3, OR4K14, OR4K1, GPR63, OR5B2, NPBWR2, LTB4R, OR52N4, OR10G4,
OR10V1, OR2T2, HCAR1, OR7G2, OR1L8, OR1E1, OR2W3, OR5H6, OR51B6, FFAR2, OR8B2, OR52I2, MAS1L, GPR142, OR3A2, HTR1D, OR8S1, OR2A14, OPN5, OR14J1, MC2R, EDNRA, TACR3, P2RY12, OR8D4,
SSTR2, EDNRB, CCR2, OR8B4, OR8K1, OR2A4, RXFP2, GPR39, RRH, GPR75, S1PR1, OR10G8, HTR1A, OR6B2, SUCNR1, CXCR4, OR1N1, GPR37, OR10J3, TAAR6, OR2H2, SSTR5, OR5L2, OR52N2, OR6N2,
OR4K5, CCKAR, CNR2, OR52E6, OR2B3, OR51G2, OR4K17, OR6C6, AVPR2, OPRM1, OR2T10, FPR3, OPRL1, OR5C1, OR8B8, OR6C65, OR4N2, OR51B2, GPR88, OR5AU1, GPR18, GPR160, OR2V2, CCR7, OR1L3,
GPR171, GHSR, OR2A2, ADRA1B, OXGR1, OR6C75, GPR26, GPR68, F2RL3, OR8D1, OR7C1, OR2D3, MTNR1B, FPR1, OR4M1, OR10K2, GPR151, OR4F15, AVPR1A, GPR173, MC1R, OR10G7, GPR32, OR4C11, OR4Q3,
PTGER1, OR5M10, GPR15, OR4B1, LPAR1, AGTR2, OR9A2, OR2B2, OR4A5, OR2F1, GPR33, OR56A4, LOC102725084, DRD2, OR6C68, OR2B11, OR10A5, OPRK1, ADORA2B, OR6B1, CHRM4, OR6K2, BRS3, OR10J1, OR7D4,
OR5AK2, OR6K6, OR2T6, OR13H1, OR2W1, C3AR1, OR4D1, OR4D9, CYSLTR2, ADRB3, ACKR4, OR1S1, OR2T34, OR14I1, CCR5, OR2Y1, OR2F2, OR6C70, OR2T12, OR51B5, ADRA1D, OR10AD1, OR51B4, CMKLR1, OR5B12,
GPR12, GPER1, CHRM1, MC3R, OR5P3, S1PR3, OR10P1, GPR82, OR4C6, ADRB1, OR2J3, OR51L1, GPR139, OR1A2, OR2T5, OR52N1, GPR25, OR52R1, OR6K3, OR2S2, HRH2, OR5D14, OR1L6, OR2G2, RXFP1,
OR51G1, OR5T1, TAAR8, MC4R, DRD4, OR1M1, CX3CR1, OR2T35, GPR78, GPR62, OR2T8, OR52A1, GPR22, OR7A17, OR2AG1, S1PR2, OR1I1, OR10G3, OR2L3, OR52E4, TAAR9, HTR1B, GPR85, GPR45, GPR6,
MRGPRD, OR3A3, GPR176, QRFPR, HRH4, OR1K1, GPR17, HRH1, GPR162, P2RY1, OR10J5, OR52B6, OR5H2, OR1L1, OR4A15, OR10X1, RGR, OR5L1, P2RY4, OR13C8, OR5W2, FSHR, OR5V1, F2RL2, HTR5A,
OR2AE1, SSTR1, OR1C1, OR4C46, OR5A2, OR51M1, LOC102723532, CCR10, OR13C2, OR2T11, GPR148, PTGER4, OR52B4, OR7A5, OR7D2, OR10H5, OR6C74, RHO, GPR157, OR4F3, OR2M7, OR5K1, ADORA1, OR51T1, OPN1SW,
OR10A7, GPR4, VN1R4, OR2AG2, LTB4R2, CNR1, OR8A1, OR5AR1, GPR174, OR9G1, CCR4, FFAR4, OR2T27, OXTR, CXCR6, S1PR4, NPFFR1, MRGPRF, OR2T4, OR10C1, OR2D2, HRH3, OR4D6, OR4K2, OR52E2,
OR4S1, OR4C13, LHCGR, OPRD1, GPR153, HTR4, OR2A12, OR11L1, MCHR1, OR1Q1, OR5B17, ADORA2A, OR9I1, OR7E24, OR2W5, OR52A5, OR6M1, GPBAR1, OR8K3, OR52K1, OR56A3, OR11A1, OR6V1, OR8U1, OXER1,
TRHR, OR10G9, GPR31, OR4D11, OR6T1, OR9K2, OR4D10, HTR7, OR5H14, OR12D3, OR2J2, GPR65, OR8B3, CCKBR, CCRL2, P2RY13, HTR2B, OR2AK2, OR13C9, OR2AT4, OR4C15, OR6Q1, OR56B1, OR10T2, OR52K2,
NPY5R, OR8G5, OR9Q1, GPR150, VN1R1, APLNR, OR5F1, OR51F2, GPR119, NMBR, CHRM3, OR52H1, OR11G2, GPR37L1, OR7A10, OR52D1, PTGER2, OR5M11, GPR21, OR10A2, OR7G3, OR1J2, OR6Y1, CYSLTR1, OR5T2,
OR6C4, OR51A4, HCAR2, OR5A1, FPR2, OR2L8

Link: https://www.ebi.ac.uk/interpro/entry/IPR017452
